Organism: Xenopus tropicalis
Source: Gene Ontology annotations
Aspect: molecular function
Evidence codes: IBA biological aspect of ancestor; IEA electronic annotation

Genes annotated directly (1):
- clcnka: enables, IEA

Genes annotated directly: enables, IEA; IBA (4):
- clcn2
- clcn5
- clcn6
- clcn4

Genes annotated directly: enables, IBA (5):
clcn1, clcn3, clcnkb, LOC116412401, tmc4

GO term: voltage-gated chloride channel activity
Enables the transmembrane transfer of a chloride ion by a voltage-gated channel. A voltage-gated channel is a channel whose open state is dependent on the voltage across the membrane in which it is embedded.
Identifier: GO:0005247
Synonyms: voltage gated chloride channel activity; voltage-dependent chloride channel activity
Parent terms: is a chloride channel activity; is a voltage-gated monoatomic anion channel activity
